# terpenoid biosynthetic process

Organism: Arabidopsis thaliana
Source: Gene Ontology annotations
Aspect: biological process
Evidence codes: IBA biological aspect of ancestor; IDA direct assay; IEA electronic annotation; IMP mutant phenotype

The chemical reactions and pathways resulting in the formation of terpenoids, any member of a class of compounds characterized by an isoprenoid chemical structure.

Genes annotated directly (7):
- AT1G26640 (Amino acid kinase family protein): acts upstream of or within, IDA PMID:26216978; IMP PMID:26216978 | involved in, IDA PMID:24327557; IBA
- AT1G33750 (Terpenoid cyclases/Protein prenyltransferases superfamily protein): involved in, IDA PMID:27933080; IEA
- AT1G66020 (Terpenoid cyclases/Protein prenyltransferases superfamily protein): involved in, IDA PMID:27933080; IEA
- AT1G70080 (Terpenoid cyclases/Protein prenyltransferases superfamily protein): involved in, IDA PMID:27933080; IEA
- AT3G29410 (Terpenoid cyclases/Protein prenyltransferases superfamily protein): involved in, IDA PMID:27933080; IEA
- AT3G32030 (Terpenoid cyclases/Protein prenyltransferases superfamily protein): involved in, IDA PMID:27933080; IEA
- AT4G20230 (terpenoid synthase superfamily protein): involved in, IDA PMID:27933080; IEA

Genes annotated directly: involved in, IEA (32):
AT1G31950, AT1G48800, AT1G48820, AT2G23230, AT3G14490, AT3G14520, AT3G14540, AT3G25810, AT3G29110, AT3G29190, AT4G20200, AT4G20210, AT5G44630, AT5G48110, CDPMEK, CLA1, CYP82G1, DXPS1, DXPS3, GA1, GA2, HDS, ISPF, TPS-CIN, TPS03,
TPS04, TPS10, TPS12, TPS13, TPS14, TPS21, TS1

Further genes annotated to more specific terms (95):
AAO3, ABA1, ABA2, ABA3, ABA4, ACLA-1, AT1G28100, AT1G64680, AT1G78480, AT1G78500, AT2G18620, AT2G36690, AT3G03990, AT3G14510, AT3G14530, AT3G20160, AT3G24200, AT3G29255, AT3G29430, AT3G32040, AT4G36470, AT5G51310, ATGA2OX1, ATGA2OX3, BARS1,
BAS, BETA-OHASE 1, BETA-OHASE 2, CAMS1, CAS1, CCD7, CCD8, CRTISO, CTR1, CYP711A1, CYP88A3, CYP97A3, CYP97B3, D27, DPMS1, DPMS2, DPMS3, FPS1, FPS2, GA20OX1, GA20OX2, GA20OX3, GA20OX4, GA20OX5, GA2OX2,
GA2OX4, GA2OX6, GA2OX7, GA2OX8, GA3, GA3OX1, GA3OX2, GA3OX3, GA3OX4, GGPS1, GGPS2, GGPS3, GGPS4, GGPS6, HMG2, HST, IM, KAO2, LAS1, LBO1, LUP1, LUP2, LUP5, LUT1, LUT2,
LYC, MRN1, MYB62, NCED2, NCED3, NCED5, NCED6, NCED9, PDS1, PDS3, PEN1, PEN3, PIL5, PSY, RIF10, TED4, THAS1, Tudor2, XK-2, ZDS

Identifier: GO:0016114
Synonyms: terpenoid anabolism; terpenoid biosynthesis; terpenoid formation; terpenoid synthesis
Parent terms: is a terpenoid metabolic process; is a isoprenoid biosynthetic process
Child terms with annotated genes: monoterpenoid biosynthetic process (2); diterpenoid biosynthetic process (55); triterpenoid biosynthetic process (16); sesquiterpenoid biosynthetic process (22); tetraterpenoid biosynthetic process (24); geranyl diphosphate biosynthetic process (13); geranylgeranyl diphosphate biosynthetic process (11); trans, trans-farnesyl diphosphate biosynthetic process (13); dolichol phosphate mannose biosynthetic process (3)
